# TUBERCIDIN

Organism: Homo sapiens
Source: DGIdb

Targets (4):
- ATXN2 (ataxin 2): DTC
- IDH1 (isocitrate dehydrogenase (NADP(+)) 1): DTC
- NFE2L2 (NFE2 like bZIP transcription factor 2): DTC
- SMAD3 (SMAD family member 3): DTC
